Cardiomyopathy_Myocardial tissue_GSE1869
Homo sapiens, Harmonizome dataset GEO Signatures of Differentially Expressed Genes for Diseases

Study: GSE1869
Link: http://www.ncbi.nlm.nih.gov/geo/query/acc.cgi?acc=GSE1869
Set type: disease perturbation
Association: gene-disease associations by differential expression of gene following disease perturbation
Measurement: gene expression by microarray

Increased expression (300):
ZNF674, MIS18BP1, NF1, SLC7A5P2, ZBTB3, CEP43, EMC1, GPR85, SEMA3E, TRPC5, CYP24A1, PPIE, PKD2L2, VN1R1, PLA2R1, BBS4, SLC13A1, SIN3B, EEF1G, TNKS, GPM6A, IGFBP1, PPEF2, HMGCL, AMELX,
SCG3, TBC1D22A, BTBD8, CENPF, SPTAN1, PIN4, SCN1A, FAM149B1, ZNF471, MED12, PNMA2, EIF5A2, ZNF81, GABRA2, MGC4859, TOM1L2, CCDC121, CDC5L, GRK3, GPC3, ANKS1B, SLC23A2, ZNF493, AUTS2, HIBADH,
POLR2J4, MMP1, RPS14, MRPS11, SULT1C2, STK38, MCOLN3, LMNB1, KDM4D, ZNF639, RREB1, ZNF234, HUWE1, FAM76A, IRGQ, ZKSCAN1, SLC67A2, MSX2, MAGEB1, ARHGAP1, IGF2BP3, SLC24A1, RPL17, WWP2, COX5AP1,
RPL18, LGTN, H2AC11, TRAF6, EIF2B3, ARL14, PI4K2A, VHL, HEXA-AS1, ATP6V0A1, RADX, CR2, ATP6V1G2, SLC7A11, WASHC4, NDST3, HMGN2, TBC1D8, GABPB1-IT1, HEMK2, IL1A, SPO11, MCF2L2, NOL12, RPL35A,
EFCAB11, WNT9A, ZNF334, NEUROD1, AIP, ZNF33B, LYPLA2, F2RL3, ACSL6, WNT5A, EMX2, CDK1, C1orf50, DYRK1A, MED18, NEK1, COPZ2, ZNF350, ZNF813, MAGOHB, SPATA6, RPS28, KCNK13, CLCA3P, ZNF133,
STEAP1, HBP1, FAM135A, THSD4, USP22, HSD17B3, PDZK1, MAP2K5, P2RY10, PLA2G4B, ERV3-2, UROD, EEA1, AKR1D1, TRMT5, STX6, SLC4A10, TAC1, NFRKB, EFNA1, HBD, SPTBN1, TRIP6, IDS, CNOT4,
SLC6A20, BRIP1, FZD10, CYP2B6, SHISA6, KAZALD1, ZFYVE26, LDAH, COL4A3, RPL15, SMARCC1, ETAA1, NFYA, PRKAB2, SVIL, IL20RA, DTL, RPL9, SLC15A1, AKAP7, NFE2, TTC23, RPL22P22, COPS7B, PLEKHM1,
DPY19L1P1, PRMT2, UBC, EPRS1, HBBP1, FIRRM, PRDM2, POLR1F, SPATA20, IL12B, SERPINB7, MRE11, IL26, UMPS, TRIM33, MAP3K20, DIAPH3, PDZRN4, SOX5, ATXN3, TFB1M, ZNF510, PFDN4, FAM162A, TCEA2,
ATP6V0A2, VCP, MAB21L1, ST20, LMAN2L, ITIH5, CLDN18, PREP, BRDT, SECISBP2, LTBP4, TRIM9, UBB, DHX35, FRAT1, AMT, TYW1, KIF25, PDK3, PFDN1, TMPRSS3, APBB1IP, TULP3, NPAT, ZNF208,
GRN, IQCH, CRELD1, ABCD4, APOBEC3A, SORD, CD4, ADAM18, ATRN, OR7E2P, MCM4, RIGI, KANK1, KIF20B, MTNR1A, PTPRM, ZNF528, MORC1, KIF23, EIF4A2, LRP2BP, ZNF586, PSAT1, TOM1L1, SMIM2,
DST, LAMA2, PBK, MKRN2, RNF17, PML, MAN2B2, ZNF354A, DGCR8, DEFA5, SIRT3, COX15, YIPF4, ZNF24, INSL5, CIAO3, IK, B3GAT1, LYRM9, DORIP1, NPHP4, PIWIL1, SLC34A2, TNFRSF11A, STON1,
SORBS1, LINC00115, XPO1, IKZF5, MINDY3, CILP, DNAI7, ZNF750, PLAUR, CRYM, BRWD1, TRPC7, TRAK1, REPS1, PLK5, TPR, AIPL1, PRR14L, HERC4, LSM4, RNGTT, ABCA12, AFF1, LPIN1, PCDHA2

Decreased expression (300):
NAA16, PRIM2, OR2AK2, PMCHL1, UGT2A3, SOX3, PPP4R2, ZFP37, SIGMAR1, ST8SIA1, KLRC4, TEX12, SOX30, ZNF236, CYP7A1, HDGF, SLC16A4, CYP2R1, SPC25, TIGD6, ADAMTS20, ADAMTS3, TMX4, SLC35F5, CTDSPL,
STAT6, ZNF318, RCAN3, OSR2, MAGEA6, KIAA0087, TMPRSS11E, MFAP3, KIF18A, CACNA2D3, INHBC, CEP290, PHF14, ACOXL, ADCY9, SYNGR3, SPTA1, SALL1, PLSCR3, TNP2, PPP4R3B, SLC25A44, RPGRIP1L, ATF4, KCNK15,
SREBF1, TMEM53, SENP3, STYK1, CA10, TMEM144, FANCI, NCAPG, LRP1B, FAM89B, PIK3R4, TMEM11, THAP9, KLHL23, TATDN2, MATN3, RAB6B, P2RY2, TEX14, RNFT1, PTK6, MAN1A2, SBSPON, SH3BP2, RNF40,
CDR1, C9orf40, PARD3, GNAS, PALLD, PCDH11Y, ALG11, SMURF1, DEDD, SLC10A3, SNX11, SPATS2L, TOP2A, RAB11FIP5, MSMB, PCNAP3, HPS1, ABCF2, ZNF225, BTF3P11, DEFB126, SUN2, ARHGEF17, GPS2, C7orf33,
TMOD2, PAWR, DFFB, STX2, INVS, GPR37, CSNK1G2, ZNF516, FZD5, ZHX3, RIPK2, PPP2R5A, SLC18A2, POPDC2, SCN9A, GNA12, KCND3, RABIF, SLC1A4, ZNF576, SENP2, TEAD3, HMG20B, CCDC88A, SAP30L,
PTRH2, ERCC6L, ZNF80, DYM, PROCR, TRGV7, PRKAA1, THNSL1, ZKSCAN5, CBARP, ARNT, STARD7, FBXW4, GRIA4, CA5BP1, KCNQ1, WDR55, TENT4A, SS18, NPM3, DNAJC8, EEF1DP5, TP53AIP1, RING1, CASKIN2,
SERPINA3, MON1B, UNC93A, AGFG1, TBC1D13, EMC9, STRADA, XYLB, TUBAL3, KLC2, HCFC2, ZFP64, SLC25A51, OR7E19P, PDE6H, NAV3, CYRIB, GTPBP3, NDUFAF7, PTH1R, GAP43, GMDS, MAX, EP400, GLRX3,
CPPED1, CHM, MRPL48, SLC17A2, KCNE4, MAP2K1, PPARG, AQR, ITPR2, RFX5, MYF6, MYLK3, RIPOR1, LRRC8B, EDIL3, RAPGEFL1, RBP1, CYB561, ENOX2, NREP, FCF1, ITPK1, CFL1, SUSD5, EXOC3,
TBC1D9B, BBS7, FAM120A, MED22, TNFSF15, PUF60, EIF4G2, AHNAK2, SELE, RUSF1, SLC39A1, ELOVL2, IL13RA2, PRC1, HAVCR1, HOXB5, DIPK1A, MSH4, FLII, JAG2, VIP, UNKL, RBM48, PTENP1, MCOLN1,
SOD2, ARL2BP, ST7, AASS, GOSR2, UTS2, CDYL, PEMT, IFT70A, PCBP1, VIPR2, SEC24D, COMMD1, FASTKD4, MDM4, DHRS7, ADGRG1, SEPTIN4, LARGE1, NUP93, MILR1, PRKG2, STK16, MOCOS, CCDC198,
FJX1, LETM1, ADGRL1, WRNIP1, IMPDH1, SLC43A3, TEX2, ZNF512B, CLSTN2, UBL4A, SLC36A1, MAP3K6, MYB, INTS15, SRF, H2BC4, NCKAP1, XRCC4, CDCA4, MAPK7, ZNF749, TBC1D1, GSTM4, PLXNB1, KLRC2,
AFAP1, DLG3, SLC1A1, OPA3, CSNK2B, CD40, AP3B2, PKM, MYEF2, EIF4EBP1, C14orf93, PTGER3, C1orf216, DDI2, DND1, MBD1, IRX4, FAM168B, ATP5F1C, IL6R, MBD2, LOC100505534, NAALAD2, SPINK1, MSX1
